Organism: Xenopus laevis
Source: Xenbase phenotype annotations

Genes whose perturbation gives this phenotype (2):
- atp4a.L (ATPase H+/K+ transporting subunit alpha L homeolog): morpholino injection PMID:22832275
- atp4a.S (ATPase H+/K+ transporting subunit alpha S homeolog): morpholino injection PMID:22832275

Phenotype: absent outflow tract
Absence of outflow tract.
Identifier: XPO:0103307
Synonyms: missing outflow tract
